Pathway: Pyrimidine biosynthesis
Species: Rattus norvegicus
Database: Reactome, Enrichment Map gene sets
Identifier: R-RNO-500753.1
Note: members projected from human orthologs

Genes (3):
Cad, Dhodh, Umps
